Organism: Homo sapiens
Source: Harmonizome dataset TargetScan Predicted Conserved microRNA Targets
Set type: microRNA
Association: target gene-microRNA associations predicted using conserved miRNA seed sequences
Measurement: association by computational motif search

Genes (151):
SNX18, NOL4, CCDC91, CHSY1, NRXN3, RMI1, PTPRE, ZNF644, DLL1, PAQR8, IL17RD, SYS1, CNGB1, PLAGL2, NPR3, CORO2B, ANKRD40, FBXO3, RIGI, SLC17A7, DPP8, SEMA3A, HDAC3, ARL4A, PIK3C2B,
CYLD, PPP1R12A, KCNS2, SEMA4F, VAMP4, LHX4, OSBPL2, KCNMA1, OLIG3, TLE4, STRN3, LRRC58, GRIP2, CDK5R1, SERTAD2, PRKCA, CAMK2B, GADD45A, NMT1, EIF2S2, DENND6A, LYRM2, ERBB4, JMY, DNAJB1,
RUFY3, YTHDF3, LRP6, CPEB4, ATP7A, TCEA1, SSX2IP, ADHFE1, KCNH2, SMG1, TAF11, LUC7L3, MIER3, SECISBP2L, ZNF688, ABI2, MLEC, ZNF831, C1orf198, LIN52, CCDC140, HSDL2, RBM46, ABR, ARK2C,
TRAK2, PLXNB1, KDM5C, ATXN1L, PCNX1, CHMP5, STEAP2, FAM20B, BCAP29, NPEPPS, ADAMTS9, ABCE1, PRRC2B, LENEP, ARHGEF12, NYNRIN, PANK3, PBX1, DKC1, AEBP2, CEP20, GPR180, AFF3, DNAJC11, HOOK3,
PIKFYVE, EDEM1, LPIN1, UBE2E3, IRAG1, FAAP20, BCL11A, PLP1, C3orf80, HSF5, HDX, LARP4B, ZEB1, KIF1C, NEXMIF, KIAA0232, HNRNPA3, TRPS1, CSMD2, HUNK, THSD4, TMEM132E, MEX3A, RC3H1, KCNN3,
RIMS4, PEG10, ARHGAP26, PURB, FBXO45, ATP2B4, CHTF8, TMEM26, GSK3B, EPM2AIP1, RRP15, MED1, SPRY3, AKT3, QKI, CUL3, MRAS, RLIM, TNRC6B, DVL3, ZBTB34, ZC3H7B, DCUN1D5, DCX, SLC39A9,
NAV1

Gene set: hsa-miR-362-5p
Link: http://www.targetscan.org/cgi-bin/targetscan/vert_70/targetscan.cgi?mirg=hsa-miR-362-5p
